Organism: Rattus norvegicus
Source: Alliance of Genome Resources disease annotations
Evidence codes: IEA electronic annotation; IEP expression pattern

Associated genes (64):
- Adcy2 (adenylate cyclase 2): implicated via orthology, IEA based on Adcy2 (Mmu)
- Adipoq (adiponectin, C1Q and collagen domain containing): marker via orthology, IEA based on ADIPOQ (Hsa)
- Akt1 (AKT serine/threonine kinase 1): implicated via orthology, IEA based on AKT1 (Hsa)
- Alg9 (ALG9, alpha-1,2-mannosyltransferase): implicated via orthology, IEA based on ALG9 (Sce)
- Ank3 (ankyrin 3): implicated via orthology, IEA based on ANK3 (Hsa)
- Atp1a3 (ATPase Na+/K+ transporting subunit alpha 3): implicated via orthology, IEA based on ATP1A3 (Hsa), Atp1a3 (Mmu)
- Avpr1b (arginine vasopressin receptor 1B): implicated via orthology, IEA based on AVPR1B (Hsa)
- Bmal1 (basic helix-loop-helix ARNT like 1): implicated via orthology, IEA based on BMAL1 (Hsa)
- Brd1 (bromodomain containing 1): implicated via orthology, IEA based on BRD1 (Hsa)
- Camk2a (calcium/calmodulin-dependent protein kinase II alpha): implicated via orthology, IEA based on Camk2a (Mmu)
- Ccl12 (C-C motif chemokine ligand 12): implicated via orthology, IEA based on CCL2 (Hsa)
- Ccl2 (C-C motif chemokine ligand 2): implicated via orthology, IEA based on CCL2 (Hsa)
- Cdc42 (cell division cycle 42): marker via orthology, IEA based on CDC42 (Hsa)
- Chrm2 (cholinergic receptor, muscarinic 2): implicated via orthology, IEA based on CHRM2 (Hsa)
- Chrnb3 (cholinergic receptor nicotinic beta 3 subunit): implicated via orthology, IEA based on CHRNB3 (Hsa)
- Clock (clock circadian regulator): implicated via orthology, IEA based on Clock (Mmu)
- Comt (catechol-O-methyltransferase): implicated via orthology, IEA based on COMT (Hsa)
- Cs (citrate synthase): marker, IEP PMID:17367908; IEP PMID:20372980; IEP PMID:24359811
- Ddc (dopa decarboxylase): implicated via orthology, IEA based on DDC (Hsa)
- Disc1 (DISC1 scaffold protein): implicated via orthology, IEA based on DISC1 (Hsa)
- Erbb4 (erb-b2 receptor tyrosine kinase 4): marker, IEP PMID:34189720
- Etv1 (ETS variant transcription factor 1): implicated via orthology, IEA based on Ets96B (Dme)
- Etv4 (ETS variant transcription factor 4): implicated via orthology, IEA based on Ets96B (Dme)
- Etv5 (ETS variant transcription factor 5): implicated via orthology, IEA based on Ets96B (Dme)
- Gabra3 (gamma-aminobutyric acid type A receptor subunit alpha 3): implicated via orthology, IEA based on GABRA3 (Hsa)
- Gabra5 (gamma-aminobutyric acid type A receptor subunit alpha 5): implicated via orthology, IEA based on GABRA5 (Hsa)
- Gad1 (glutamate decarboxylase 1): implicated via orthology, IEA based on GAD1 (Hsa)
- Gad2 (glutamate decarboxylase 2): marker, IEP PMID:34189720
- Gch1 (GTP cyclohydrolase 1): implicated via orthology, IEA based on GCH1 (Hsa)
- Grin2a (glutamate ionotropic receptor NMDA type subunit 2A): implicated via orthology, IEA based on GRIN2A (Hsa)
- Grin2b (glutamate ionotropic receptor NMDA type subunit 2B): implicated via orthology, IEA based on GRIN2B (Hsa)
- Grn (granulin precursor): marker via orthology, IEA based on GRN (Hsa)
- Gsk3b (glycogen synthase kinase 3 beta): implicated via orthology, IEA based on GSK3B (Hsa)
- Htr2c (5-hydroxytryptamine receptor 2C): implicated via orthology, IEA based on HTR2C (Hsa)
- Impa2 (inositol monophosphatase 2): implicated via orthology, IEA based on IMPA2 (Hsa)
- Kat6b (lysine acetyltransferase 6B): implicated via orthology, IEA based on KAT6B (Hsa)
- L1cam (L1 cell adhesion molecule): marker via orthology, IEA based on L1CAM (Hsa)
- Mbl2 (mannose binding lectin 2): implicated via orthology, IEA based on MBL2 (Hsa)
- mt-Nd1 (NADH dehydrogenase 1, mitochondrial): implicated via orthology, IEA based on MT-ND1 (Hsa)
- Ncam1 (neural cell adhesion molecule 1): implicated via orthology, IEA based on NCAM1 (Hsa)
- Ndufs7 (NADH:ubiquinone oxidoreductase core subunit S7): marker via orthology, IEA based on NDUFS7 (Hsa)
- Ngf (nerve growth factor): implicated via orthology, IEA based on NGF (Hsa)
- Nrg1 (neuregulin 1): implicated via orthology, IEA based on NRG1 (Hsa) | marker, IEP PMID:34189720
- Ntrk2 (neurotrophic receptor tyrosine kinase 2): marker via orthology, IEA based on NTRK2 (Hsa)
- Per3 (period circadian regulator 3): implicated via orthology, IEA based on PER3 (Hsa)
- Polg (DNA polymerase gamma, catalytic subunit): implicated via orthology, IEA based on Polg (Mmu)
- Ppp1r1b (protein phosphatase 1, regulatory (inhibitor) subunit 1B): implicated via orthology, IEA based on PPP1R1B (Hsa)
- Ptgs1 (prostaglandin-endoperoxide synthase 1): marker via orthology, IEA based on PTGS1 (Hsa)
- Ptgs2 (prostaglandin-endoperoxide synthase 2): marker via orthology, IEA based on PTGS2 (Hsa)
- Rap1gap (Rap1 GTPase-activating protein): marker via orthology, IEA based on RAP1GAP (Hsa)
- Reln (reelin): marker via orthology, IEA based on RELN (Hsa)
- RT1-Da (RT1 class II, locus Da): marker via orthology, IEA based on HLA-DRA (Hsa)
- S100b (S100 calcium binding protein B): marker, IEP PMID:15581912
- Slc18a1 (solute carrier family 18 member A1): implicated via orthology, IEA based on SLC18A1 (Hsa)
- Slc6a4 (solute carrier family 6 member 4): implicated via orthology, IEA based on SLC6A4 (Hsa)
- Snca (synuclein alpha): marker via orthology, IEA based on SNCA (Hsa)
- Srsf3 (serine and arginine rich splicing factor 3): marker via orthology, IEA based on SRSF3 (Hsa)
- Sstr5 (somatostatin receptor 5): implicated via orthology, IEA based on SSTR5 (Hsa)
- Syne1 (spectrin repeat containing nuclear envelope protein 1): implicated via orthology, IEA based on SYNE1 (Hsa)
- Tnfrsf11b (TNF receptor superfamily member 11B): marker via orthology, IEA based on TNFRSF11B (Hsa)
- Tph2 (tryptophan hydroxylase 2): marker via orthology, IEA based on TPH2 (Hsa)
- Ttk (Ttk protein kinase): implicated via orthology, IEA based on MPS1 (Sce)
- Vwf (von Willebrand factor): marker via orthology, IEA based on VWF (Hsa)
- Xbp1 (X-box binding protein 1): implicated via orthology, IEA based on XBP1 (Hsa)

Disease: bipolar disorder
A mood disorder that involves alternating periods of mania and depression.
Identifier: DOID:3312
Synonyms: bipolar affective disorder; bipolar affective psychoses; bipolar affective psychosis; bipolar and related disorders; bipolar depression; bipolar disorder manic phase
Parent terms: is a mood disorder
